# metanephric loop of Henle development

Organism: Homo sapiens
Source: Gene Ontology annotations
Aspect: biological process
Evidence codes: IEA electronic annotation; ISS sequence or structural similarity

The process whose specific outcome is the progression of the metanephric loop of Henle over time, from its formation to the mature structure. The metanephric loop of Henle is a metanephric nephron tubule that connects the proximal convoluted tubule to the distal convoluted tubule in the metanephros.

Genes annotated directly (2):
- WNT7B (Wnt family member 7B): involved in, ISS
- POU3F3 (POU class 3 homeobox 3): involved in, ISS; IEA

Further genes annotated to more specific terms (4):
- PKD1 (polycystin 1, transient receptor potential channel interacting)
- AQP1 (aquaporin 1 (Colton blood group))
- UMOD (uromodulin)
- PKD2 (polycystin 2, transient receptor potential cation channel)

Identifier: GO:0072236
Synonyms: metanephric intermediate tubule development
Parent terms: is a loop of Henle development; is a metanephric nephron tubule development
Child terms with annotated genes: metanephric ascending thin limb development (4); metanephric descending thin limb development (1)
